Organism: Homo sapiens
Source: miEAA, miRPathDB GO Biological process mature

microRNAs (20):
hsa-miR-339-3p, hsa-miR-126-3p, hsa-miR-15b-5p, hsa-miR-92a-3p, hsa-miR-26a-5p, hsa-miR-200a-3p, hsa-miR-184, hsa-miR-22-3p, hsa-miR-125a-5p, hsa-miR-106b-3p, hsa-miR-101-3p, hsa-miR-125b-5p, hsa-miR-145-5p, hsa-miR-324-5p, hsa-miR-133b, hsa-miR-196b-5p, hsa-miR-210-3p, hsa-miR-27a-3p, hsa-miR-96-5p, hsa-miR-193b-3p

microRNA set: regulation of generation of precursor metabolites and energy
